# mmu-miR-3090-3p

Organism: Mus musculus
Source: DIANA-TarBase v9

Targets supported by HITS-CLIP (3):
- Atad2b (ATPase family, AAA domain containing 2B)
- Itgal (integrin alpha L)
- Sri (sorcin)
